Organism: Drosophila melanogaster
Source: FlyEnrichr library GO Biological Process GeneRIF Predicted zscore
Set type: genes predicted for the term from their co-expression with genes already linked to it

Genes (38):
aop, aux, Bap170, bin3, Blm, Bub1, cg, Deaf1, dx, E2f1, east, Ets97D, fs(1)h, Girdin, H, hang, hep, jub, Kat60, kibra, mld, Mps1, nej, Nup153, Nup154,
osa, Pcl, pds5, POSH, Prosap, Rox8, slpr, Spc105R, Su(z)12, Tlk, Trf2, trr, wge

Set: cellular response to nutrient (GO:0031670)
